# HT1376

Organism: Homo sapiens
Source: Harmonizome dataset CCLE Cell Line Gene Mutation Profiles
Set type: cell line
Association: gene-cell line associations by mutation of gene in cell line
Measurement: gene mutation by hybrid capture sequencing

Genes (94):
- ABCC3 (ATP binding cassette subfamily C member 3)
- ACACA (acetyl-CoA carboxylase alpha)
- ADAM10 (ADAM metallopeptidase domain 10)
- ADAM28 (ADAM metallopeptidase domain 28)
- AFDN (afadin, adherens junction formation factor)
- AKAP12 (A-kinase anchoring protein 12)
- AKAP9 (A-kinase anchoring protein 9)
- ARID1A (AT-rich interaction domain 1A)
- BCR (BCR activator of RhoGEF and GTPase)
- BTG1 (BTG anti-proliferation factor 1)
- CARD10 (caspase recruitment domain family member 10)
- CATSPERB (catsper channel auxiliary subunit beta)
- CCNT1 (cyclin T1)
- CDC42BPB (CDC42 binding protein kinase beta)
- CDK11B (cyclin dependent kinase 11B)
- CDK8 (cyclin dependent kinase 8)
- CDKN1A (cyclin dependent kinase inhibitor 1A)
- CEP43 (centrosomal protein 43)
- CHD1 (chromodomain helicase DNA binding protein 1)
- CLTCL1 (clathrin heavy chain like 1)
- COL1A1 (collagen type I alpha 1 chain)
- CREB3L2 (cAMP responsive element binding protein 3 like 2)
- CXCL12 (C-X-C motif chemokine ligand 12)
- DGKB (diacylglycerol kinase beta)
- EDN1 (endothelin 1)
- EIF4E (eukaryotic translation initiation factor 4E)
- EP300 (EP300 lysine acetyltransferase)
- EPHA6 (EPH receptor A6)
- EPHB6 (EPH receptor B6)
- ETV1 (ETS variant transcription factor 1)
- FLI1 (Fli-1 proto-oncogene, ETS transcription factor)
- FLNB (filamin B)
- FLT4 (fms related receptor tyrosine kinase 4)
- FN1 (fibronectin 1)
- GRIA3 (glutamate ionotropic receptor AMPA type subunit 3)
- GRK3 (G protein-coupled receptor kinase 3)
- GUCY2C (guanylate cyclase 2C)
- HIF1A (hypoxia inducible factor 1 subunit alpha)
- HNF1A (HNF1 homeobox A)
- HOXA13 (homeobox A13)
- ILK (integrin linked kinase)
- IRS1 (insulin receptor substrate 1)
- ITPR1 (inositol 1,4,5-trisphosphate receptor type 1)
- MAF (MAF bZIP transcription factor)
- MAML3 (mastermind like transcriptional coactivator 3)
- MAP2K6 (mitogen-activated protein kinase kinase 6)
- MAP3K1 (mitogen-activated protein kinase kinase kinase 1)
- MAP4K3 (mitogen-activated protein kinase kinase kinase kinase 3)
- MAPK14 (mitogen-activated protein kinase 14)
- MARK3 (microtubule affinity regulating kinase 3)
- MECOM (MDS1 and EVI1 complex locus)
- MLH1 (mutL homolog 1)
- MRE11 (MRE11 double strand break repair nuclease)
- MYH1 (myosin heavy chain 1)
- NCAM1 (neural cell adhesion molecule 1)
- NEK3 (NIMA related kinase 3)
- NIPBL (NIPBL cohesin loading factor)
- NLRP3 (NLR family pyrin domain containing 3)
- NPAP1 (nuclear pore associated protein 1)
- NPAT (nuclear protein, coactivator of histone transcription)
- NR1H2 (nuclear receptor subfamily 1 group H member 2)
- OR2L13 (olfactory receptor family 2 subfamily L member 13)
- PAPPA (pappalysin 1)
- PBK (PDZ binding kinase)
- PDE4DIP (phosphodiesterase 4D interacting protein)
- PDK4 (pyruvate dehydrogenase kinase 4)
- PDZRN4 (PDZ domain containing ring finger 4)
- PI4KB (phosphatidylinositol 4-kinase beta)
- PIK3C2A (phosphatidylinositol-4-phosphate 3-kinase catalytic subunit type 2 alpha)
- PMS2 (PMS1 homolog 2, mismatch repair system component)
- PPP3CC (protein phosphatase 3 catalytic subunit gamma)
- PRKCI (protein kinase C iota)
- PRKDC (protein kinase, DNA-activated, catalytic subunit)
- PTPRU (protein tyrosine phosphatase receptor type U)
- RB1 (RB transcriptional corepressor 1)
- RECQL4 (RecQ like helicase 4)
- REL (REL proto-oncogene, NF-kB subunit)
- RGS22 (regulator of G protein signaling 22)
- RICTOR (RPTOR independent companion of MTOR complex 2)
- RIF1 (replication timing regulatory factor 1)
- ROBO2 (roundabout guidance receptor 2)
- SLK (STE20 like kinase)
- SPEG (striated muscle enriched protein kinase)
- STK32A (serine/threonine kinase 32A)
- TG (thyroglobulin)
- TLK1 (tousled like kinase 1)
- TMEM123 (transmembrane protein 123)
- TNRC6B (trinucleotide repeat containing adaptor 6B)
- TOPBP1 (DNA topoisomerase II binding protein 1)
- TP53 (tumor protein p53)
- TP63 (tumor protein p63)
- TRIM33 (tripartite motif containing 33)
- TTN (titin)
- ZNF668 (zinc finger protein 668)
